AP-2 adaptor complex
Drosophila melanogaster, Gene Ontology annotations

A heterotetrameric AP-type membrane coat adaptor complex that consists of alpha, beta2, mu2 and sigma2 subunits, and links clathrin to the membrane surface of a vesicle, and the cargo receptors during receptor/clathrin mediated endocytosis. Vesicles with AP-2-containing coats are normally found primarily near the plasma membrane, on endocytic vesicles. In at least humans, the AP-2 complex can be heterogeneric due to the existence of multiple subunit isoforms encoded by different alpha genes (alphaA and alphaC).

Identifier: GO:0030122
Synonyms: HA2; HA2 clathrin adaptor
Parent terms: is a clathrin adaptor complex; is a plasma membrane protein complex; part of clathrin coat of endocytic vesicle; part of clathrin coat of coated pit
Aspect: cellular component
Evidence codes: IBA biological aspect of ancestor; IEA electronic annotation; IMP mutant phenotype; ISS sequence or structural similarity

Genes annotated directly (6):
- AP-1-2beta (Adaptor Protein complex 1/2, beta subunit): part of, ISS
- AP-2alpha (Adaptor Protein complex 2, alpha subunit): part of, IMP PMID:20226669; IEA; IBA
- AP-2mu (Adaptor Protein complex 2, mu subunit): part of, IMP PMID:20226669; IBA
- AP-2sigma (Adaptor Protein complex 2, sigma subunit): part of, IMP PMID:20226669; IEA
- stnB (stoned B): part of, IBA
- VAChT (Vesicular acetylcholine transporter): part of, IBA
